PMC4457140-Data Sheet1.PDF-31-PRDM1 PRDM1
Homo sapiens, Enrichr library Rummagene transcription factors

Study: PMC4457140
Set type: gene sets mined from supplementary tables of open-access papers
Resource: https://rummagene.com/

Genes (19):
PROK2, PTPN13, PCSK1, PPBP, PTPRG, PCOLCE, CAVIN3, PRKAR2B, PCDH18, PROCR, PCSK9, PAPPA, PNOC, PRR16, PRKD1, PSMB9, PTGS2, PDP1, HACD4
